Organism: Homo sapiens
Source: miEAA, NPInter precursor

microRNAs (4):
- hsa-mir-137
- hsa-mir-30c-1
- hsa-mir-411
- hsa-mir-421

microRNA set: FXR1
